# nucleolus-like body

Organism: Homo sapiens
Source: Enrichr library Jensen COMPARTMENTS
Set type: proteins located in a subcellular compartment
Resource: http://compartments.jensenlab.org/

Genes (38):
- 28S
- 5S
- ABCG1 (ATP binding cassette subfamily G member 1)
- ACTA1 (actin alpha 1, skeletal muscle)
- CBS (cystathionine beta-synthase)
- COIL (coilin)
- DOLK (dolichol kinase)
- FBL (fibrillarin rRNA 2'-O-methyltransferase)
- FN1 (fibronectin 1)
- FOXK1 (forkhead box K1)
- HAP1 (huntingtin associated protein 1)
- IVL (involucrin)
- MAFG (MAF bZIP transcription factor G)
- MMP7 (matrix metallopeptidase 7)
- NCBP1 (nuclear cap binding protein subunit 1)
- NOBOX (NOBOX oogenesis homeobox)
- NOLC1 (nucleolar and coiled-body phosphoprotein 1)
- NPM1 (nucleophosmin 1)
- NPM2 (nucleophosmin/nucleoplasmin 2)
- NUCLEOLIN (nucleolin multifunctional protein)
- NUTM1 (NUT midline carcinoma family member 1)
- NXN (nucleoredoxin)
- POLI (DNA polymerase iota)
- POLR1E (RNA polymerase I subunit E)
- PPP1CA (protein phosphatase 1 catalytic subunit alpha)
- PPP1CC (protein phosphatase 1 catalytic subunit gamma)
- PYDC1 (pyrin domain containing 1)
- RPL26 (ribosomal protein L26)
- SLC22A7 (solute carrier family 22 member 7)
- SLITRK1 (SLIT and NTRK like family member 1)
- SOX10 (SRY-box transcription factor 10)
- SRSF2 (serine and arginine rich splicing factor 2)
- SRY (sex determining region Y)
- SUMO1 (small ubiquitin like modifier 1)
- TRI-AAT9
- UBTF (upstream binding transcription factor)
- UFL1 (UFM1 specific ligase 1)
- WNT1 (Wnt family member 1)
